Organism: Xenopus tropicalis
Source: Alliance of Genome Resources disease annotations
Evidence codes: IEA electronic annotation

Associated genes (6):
- bmp4 (bone morphogenetic protein 4): marker via orthology, IEA based on BMP4 (Hsa)
- il4r (interleukin 4 receptor): implicated via orthology, IEA based on IL4R (Hsa)
- LOC105948365 (uncharacterized LOC105948365): implicated via orthology, IEA based on IL4R (Hsa)
- ptgs2 (prostaglandin-endoperoxide synthase 2): implicated via orthology, IEA based on PTGS2 (Hsa)
- slc7a5 (solute carrier family 7 member 5): marker via orthology, IEA based on SLC7A5 (Hsa)
- tnf (tumor necrosis factor): implicated via orthology, IEA based on TNF (Hsa)

Further genes annotated to more specific terms (15):
f11r ptges vdr cldn3 pecam1 cldn4 ankrd27 cd40lg tjp1 XB5802829 LOC100496615 tgfb1 capn14 ccl5 egfr

Disease: esophagitis
INFLAMMATION, acute or chronic, of the ESOPHAGUS caused by BACTERIA, chemicals, or TRAUMA.
Identifier: DOID:11963
Synonyms: acute esophagitis
Parent terms: is a esophageal disease
Child terms with annotated genes: eosinophilic esophagitis (7); peptic esophagitis (10)
